posterior polymorphous corneal dystrophy 2
Xenopus laevis, Alliance of Genome Resources disease annotations

A posterior polymorphous corneal dystrophy that has material basis in heterozygous mutation in the COL8A2 gene on chromosome 1p34.3.

Identifier: DOID:0110856
Synonyms: PPCD2
Parent terms: is a autosomal dominant disease; is a posterior polymorphous corneal dystrophy
Evidence codes: IEA electronic annotation

Associated genes (2):
- col8a2.L (collagen, type VIII, alpha 2 L homeolog): implicated via orthology, IEA based on COL8A2 (Hsa)
- col8a2.S (collagen, type VIII, alpha 2 S homeolog): implicated via orthology, IEA based on COL8A2 (Hsa)
